Organism: Rattus norvegicus
Source: Rat Genome Database disease ontology annotations
Evidence codes: ISO sequence orthology

Genes annotated directly (1):
- Oxgr1 (oxoglutarate receptor 1): ISO from OMIM; ISO from ClinVar PMID:25741868

Disease: Calcium Oxalate Nephrolithiasis 2 with Nephrocalcinosis
An autosomal dominant disorder of renal function characterized by the recurrent formation of CaOx kidney stones. Caused by heterozygous mutation in the OXGR1 gene on chromosome 13q32.
Identifier: DOID:9004712
Synonyms: calcium oxalate nephrolithiasis 2 with or without nephrocalcinosis; CAON2
Parent terms: is a calcium oxalate nephrolithiasis
